# GOBP_JNK_CASCADE

Organism: Mus musculus
Source: MSigDB 2026.2.Mm, GO biological process

JNK cascade

Members (200):
Ager, Aida, Akt1, App, Atf2, Axin1, Becn1, Birc7, Card9, Casr, Cbs, Ccdc88c, Ccl19, Ccl21a, Ccl21b, Ccn2, Ccr7, Cd27, Cdc42, Cdc42ep5, Cdc42se1, Ceacam1, Cops5, Cracr2a, Crk,
Cyld, Dab2, Dab2ip, Dact1, Daxx, Dixdc1, Dkk1, Dnaja1, Dusp10, Dusp19, Dusp22, Dusp3, Dvl2, Dvl3, Eda2r, Edar, Edn1, Epha4, Ephb1, Erbb2, Erbb3, Ercc6, Ern1, Ern2, F2rl1,
Fcgr2b, Fgd4, Fgf12, Fgf14, Fgf15, Fktn, Flt4, Fzd10, Gadd45a, Gadd45b, Gadd45g, Gps2, Grik2, Gstp1, Gstp2, Gstp3, Hacd3, Hdac3, Hipk2, Hipk3, Hmgb1, Hras, Igf1r, Il1a, Il1b,
Il3, Irak1, Irak4, Itch, Jun, Klhl31, Lmnb1, Lrrk2, Ltbr, Map1lc3a, Map2k4, Map2k7, Map3k1, Map3k10, Map3k11, Map3k12, Map3k13, Map3k15, Map3k20, Map3k5, Map3k6, Map3k7, Map4k1, Map4k2, Map4k4,
Mapk10, Mapk8, Mapk8ip1, Mapk8ip2, Mapk8ip3, Mapk9, Mapkbp1, Marveld3, Mbip, Mdfi, Mdfic, Mecom, Men1, Mfhas1, Mink1, Mturn, Myd88, Myoc, Naip1, Naip2, Naip5, Naip6, Ncor1, Nfkb1, Nod1,
Nod2, Nphs1, Nppa, Nr2c2, Nrg1, Nrk, Pafah1b1, Pdcd4, Per1, Phlpp1, Pja2, Plcb1, Prkn, Prmt1, Ptger4, Ptk2, Ptk2b, Ptpn1, Ptpn22, Pycard, Rap2a, Rapgef1, Rassf2, Rb1cc1, Rgs2,
Ripk1, Ripk2, Rnf13, Ror2, Serpinf2, Sfrp1, Sfrp2, Sfrp4, Sfrp5, Sh3rf1, Sh3rf2, Sh3rf3, Sirpa, Slamf1, Smad3, Spag9, Stk3, Stradb, Taok1, Taok2, Taok3, Tirap, Tlr3, Tlr4, Tlr7,
Tlr9, Tnf, Tnfrsf11a, Tnfrsf19, Tnfsf11, Tnik, Tnxb, Tpbpa, Tpd52l1, Traf2, Traf4, Traf6, Trib1, Trp73, Trpv4, Ulk4, Unc5cl, Wnt16, Wnt5a, Wnt7a, Wnt7b, Xiap, Zfp110, Zfp622, Zmynd11

Exact source: GO:0007254
